Organism: Homo sapiens
Source: miEAA, GO Annotations indirect mature

microRNAs (202):
hsa-let-7a-5p, hsa-let-7b-5p, hsa-let-7c-5p, hsa-let-7i-3p, hsa-miR-1-3p, hsa-miR-100-5p, hsa-miR-103a-3p, hsa-miR-1200, hsa-miR-124-3p, hsa-miR-127-5p, hsa-miR-1275, hsa-miR-1276, hsa-miR-1291, hsa-miR-1295a, hsa-miR-1297, hsa-miR-1303, hsa-miR-1307-3p, hsa-miR-130b-3p, hsa-miR-140-3p, hsa-miR-145-5p, hsa-miR-1537-5p, hsa-miR-16-5p, hsa-miR-181a-5p, hsa-miR-181b-5p, hsa-miR-181c-5p,
hsa-miR-181d-5p, hsa-miR-186-3p, hsa-miR-191-3p, hsa-miR-1910-3p, hsa-miR-192-3p, hsa-miR-193b-5p, hsa-miR-196a-5p, hsa-miR-197-3p, hsa-miR-1972, hsa-miR-19a-3p, hsa-miR-19b-3p, hsa-miR-204-3p, hsa-miR-214-5p, hsa-miR-216a-5p, hsa-miR-218-5p, hsa-miR-221-3p, hsa-miR-222-3p, hsa-miR-2276-5p, hsa-miR-24-3p, hsa-miR-2682-5p, hsa-miR-26a-5p, hsa-miR-26b-5p, hsa-miR-296-3p, hsa-miR-30a-5p, hsa-miR-30b-5p,
hsa-miR-30c-5p, hsa-miR-30d-5p, hsa-miR-30e-5p, hsa-miR-3156-5p, hsa-miR-3170, hsa-miR-3173-5p, hsa-miR-3176, hsa-miR-3192-5p, hsa-miR-320a-3p, hsa-miR-324-5p, hsa-miR-326, hsa-miR-329-5p, hsa-miR-335-5p, hsa-miR-338-3p, hsa-miR-33a-5p, hsa-miR-33b-5p, hsa-miR-342-5p, hsa-miR-34b-5p, hsa-miR-3529-3p, hsa-miR-361-3p, hsa-miR-3611, hsa-miR-3613-3p, hsa-miR-3649, hsa-miR-3680-3p, hsa-miR-3692-3p,
hsa-miR-378a-3p, hsa-miR-382-3p, hsa-miR-383-3p, hsa-miR-3912-3p, hsa-miR-3925-3p, hsa-miR-3973, hsa-miR-412-3p, hsa-miR-4260, hsa-miR-4262, hsa-miR-4282, hsa-miR-4284, hsa-miR-4289, hsa-miR-4313, hsa-miR-4314, hsa-miR-432-3p, hsa-miR-4324, hsa-miR-4328, hsa-miR-4446-5p, hsa-miR-4464, hsa-miR-4465, hsa-miR-4477a, hsa-miR-4492, hsa-miR-4498, hsa-miR-449c-5p, hsa-miR-450a-2-3p,
hsa-miR-450b-5p, hsa-miR-451b, hsa-miR-4525, hsa-miR-4530, hsa-miR-455-3p, hsa-miR-4646-5p, hsa-miR-4664-5p, hsa-miR-4665-5p, hsa-miR-4668-5p, hsa-miR-4698, hsa-miR-4699-5p, hsa-miR-4716-5p, hsa-miR-4717-5p, hsa-miR-4723-5p, hsa-miR-4733-5p, hsa-miR-4743-5p, hsa-miR-4748, hsa-miR-4755-5p, hsa-miR-4760-3p, hsa-miR-4769-3p, hsa-miR-4781-3p, hsa-miR-484, hsa-miR-493-3p, hsa-miR-493-5p, hsa-miR-5001-5p,
hsa-miR-5006-3p, hsa-miR-5008-5p, hsa-miR-500a-5p, hsa-miR-501-5p, hsa-miR-5010-5p, hsa-miR-506-3p, hsa-miR-507, hsa-miR-5195-3p, hsa-miR-520g-3p, hsa-miR-520h, hsa-miR-524-3p, hsa-miR-525-3p, hsa-miR-544a, hsa-miR-544b, hsa-miR-548aa, hsa-miR-548ac, hsa-miR-548ap-3p, hsa-miR-548bb-3p, hsa-miR-548d-3p, hsa-miR-548h-3p, hsa-miR-548l, hsa-miR-548n, hsa-miR-548t-3p, hsa-miR-548z, hsa-miR-557,
hsa-miR-5572, hsa-miR-5681a, hsa-miR-5697, hsa-miR-5698, hsa-miR-5702, hsa-miR-605-5p, hsa-miR-615-3p, hsa-miR-619-5p, hsa-miR-626, hsa-miR-642a-5p, hsa-miR-644a, hsa-miR-646, hsa-miR-6506-5p, hsa-miR-6507-3p, hsa-miR-6510-3p, hsa-miR-6511a-5p, hsa-miR-6514-3p, hsa-miR-6738-3p, hsa-miR-6747-3p, hsa-miR-6751-5p, hsa-miR-6752-3p, hsa-miR-6772-5p, hsa-miR-6775-3p, hsa-miR-6799-3p, hsa-miR-6803-5p,
hsa-miR-6808-5p, hsa-miR-6811-3p, hsa-miR-6817-5p, hsa-miR-6832-5p, hsa-miR-6847-3p, hsa-miR-6855-5p, hsa-miR-6870-3p, hsa-miR-6870-5p, hsa-miR-6872-3p, hsa-miR-6876-3p, hsa-miR-6890-5p, hsa-miR-6892-3p, hsa-miR-6893-5p, hsa-miR-7-1-3p, hsa-miR-7-2-3p, hsa-miR-7109-5p, hsa-miR-7111-5p, hsa-miR-744-5p, hsa-miR-762, hsa-miR-766-3p, hsa-miR-7977, hsa-miR-8063, hsa-miR-874-5p, hsa-miR-92a-3p, hsa-miR-93-3p,
hsa-miR-937-5p, hsa-miR-940

microRNA set: apical protein localization (GO:0045176)
